TOLEDO
Homo sapiens, Harmonizome dataset CCLE Cell Line Gene Mutation Profiles

disease: diffuse large cell lymphoma, non-Hodgkins (Cell Line Ontology, CLO_0009382)

Set type: cell line
Association: gene-cell line associations by mutation of gene in cell line
Measurement: gene mutation by hybrid capture sequencing

Genes (102):
- ALPK1 (alpha kinase 1)
- ITGA7 (integrin subunit alpha 7)
- NR1H2 (nuclear receptor subfamily 1 group H member 2)
- CEP43 (centrosomal protein 43)
- DDR2 (discoidin domain receptor tyrosine kinase 2)
- KLK7 (kallikrein related peptidase 7)
- AKAP9 (A-kinase anchoring protein 9)
- RASGRF2 (Ras protein specific guanine nucleotide releasing factor 2)
- NPR1 (natriuretic peptide receptor 1)
- AKAP12 (A-kinase anchoring protein 12)
- FMN2 (formin 2)
- FGFR3 (fibroblast growth factor receptor 3)
- PIK3C2G (phosphatidylinositol-4-phosphate 3-kinase catalytic subunit type 2 gamma)
- STK36 (serine/threonine kinase 36)
- DNAH8 (dynein axonemal heavy chain 8)
- TGFB2 (transforming growth factor beta 2)
- GCNT2 (glucosaminyl (N-acetyl) transferase 2 (I blood group))
- BCL3 (BCL3 transcription coactivator)
- BMP4 (bone morphogenetic protein 4)
- TRIM36 (tripartite motif containing 36)
- CLTCL1 (clathrin heavy chain like 1)
- CREBBP (CREB binding lysine acetyltransferase)
- PAX3 (paired box 3)
- NOTCH4 (notch receptor 4)
- MAF (MAF bZIP transcription factor)
- PDE4DIP (phosphodiesterase 4D interacting protein)
- ITPR2 (inositol 1,4,5-trisphosphate receptor type 2)
- ADAM28 (ADAM metallopeptidase domain 28)
- PCNA (proliferating cell nuclear antigen)
- GRK3 (G protein-coupled receptor kinase 3)
- EIF4E (eukaryotic translation initiation factor 4E)
- EPHA6 (EPH receptor A6)
- VEGFC (vascular endothelial growth factor C)
- CASP4 (caspase 4)
- MECOM (MDS1 and EVI1 complex locus)
- MTMR11 (myotubularin related protein 11)
- MAML3 (mastermind like transcriptional coactivator 3)
- PHF3 (PHD finger protein 3)
- EIF2AK4 (eukaryotic translation initiation factor 2 alpha kinase 4)
- EP300 (EP300 lysine acetyltransferase)
- RECQL4 (RecQ like helicase 4)
- KRAS (KRas proto-oncogene, GTPase)
- CIC (capicua transcriptional repressor)
- TRPS1 (transcriptional repressor GATA binding 1)
- TCF21 (transcription factor 21)
- NFKBIA (NFKB inhibitor alpha)
- MAPKAPK3 (MAPK activated protein kinase 3)
- NCOA3 (nuclear receptor coactivator 3)
- KDR (kinase insert domain receptor)
- REM1 (RRAD and GEM like GTPase 1)
- TMEM123 (transmembrane protein 123)
- NSD1 (nuclear receptor binding SET domain protein 1)
- LMTK2 (lemur tail kinase 2)
- HNF1A (HNF1 homeobox A)
- KMT2A (lysine methyltransferase 2A)
- MAML2 (mastermind like transcriptional coactivator 2)
- PXDN (peroxidasin)
- HIF1A (hypoxia inducible factor 1 subunit alpha)
- CYP1B1 (cytochrome P450 family 1 subfamily B member 1)
- NCAM1 (neural cell adhesion molecule 1)
- RPS6KA2 (ribosomal protein S6 kinase A2)
- CDK11B (cyclin dependent kinase 11B)
- KAT6B (lysine acetyltransferase 6B)
- ERBB4 (erb-b2 receptor tyrosine kinase 4)
- CSNK1D (casein kinase 1 delta)
- PKHD1 (PKHD1 ciliary IPT domain containing fibrocystin/polyductin)
- GRIA3 (glutamate ionotropic receptor AMPA type subunit 3)
- IRS1 (insulin receptor substrate 1)
- CREB3L2 (cAMP responsive element binding protein 3 like 2)
- BRD2 (bromodomain containing 2)
- DYRK1A (dual specificity tyrosine phosphorylation regulated kinase 1A)
- TRIM33 (tripartite motif containing 33)
- JAG1 (jagged canonical Notch ligand 1)
- TEC (tec protein tyrosine kinase)
- CHRNA5 (cholinergic receptor nicotinic alpha 5 subunit)
- ALDH7A1 (aldehyde dehydrogenase 7 family member A1)
- CACNB2 (calcium voltage-gated channel auxiliary subunit beta 2)
- AAK1 (AP2 associated kinase 1)
- ERG (ETS transcription factor ERG)
- STK31 (serine/threonine kinase 31)
- RPS6KA5 (ribosomal protein S6 kinase A5)
- NEK3 (NIMA related kinase 3)
- MAP3K4 (mitogen-activated protein kinase kinase kinase 4)
- DACH1 (dachshund family transcription factor 1)
- TP53 (tumor protein p53)
- NFIA (nuclear factor I A)
- ADCK1 (aarF domain containing kinase 1)
- ADAM17 (ADAM metallopeptidase domain 17)
- MYC (MYC proto-oncogene, bHLH transcription factor)
- TAF1 (TATA-box binding protein associated factor 1)
- ALK (ALK receptor tyrosine kinase)
- MAP2K6 (mitogen-activated protein kinase kinase 6)
- STAT5A (signal transducer and activator of transcription 5A)
- TET2 (tet methylcytosine dioxygenase 2)
- NPM1 (nucleophosmin 1)
- MAP2K1 (mitogen-activated protein kinase kinase 1)
- COQ8A (coenzyme Q8A)
- TRPM7 (transient receptor potential cation channel subfamily M member 7)
- MAP4K3 (mitogen-activated protein kinase kinase kinase kinase 3)
- KMT2C (lysine methyltransferase 2C)
- FLI1 (Fli-1 proto-oncogene, ETS transcription factor)
- GUCY2C (guanylate cyclase 2C)
